Gene set: cip2a
Species: Homo sapiens
Database: Harmonizome dataset GeneRIF Biological Term Annotations
Set type: biological term
Association: gene-biological term associations from literature-supported statements describing functions of genes
Measurement: association by literature curation

Genes (15):
- RPS6KB1 (ribosomal protein S6 kinase B1)
- E2F1 (E2F transcription factor 1)
- MIR218-1 (microRNA 218-1)
- CIP2A (cellular inhibitor of PP2A)
- CDKN1A (cyclin dependent kinase inhibitor 1A)
- TP53 (tumor protein p53)
- BMI1 (BMI1 proto-oncogene, polycomb ring finger)
- SET (SET nuclear proto-oncogene)
- ETS1 (ETS proto-oncogene 1, transcription factor)
- ELK1 (ETS transcription factor ELK1)
- PLK1 (polo like kinase 1)
- MYC (MYC proto-oncogene, bHLH transcription factor)
- MIR375 (microRNA 375)
- MAP2K2 (mitogen-activated protein kinase kinase 2)
- NEK2 (NIMA related kinase 2)
